Organism: Mus musculus
Source: Gene Ontology annotations
Aspect: molecular function
Evidence codes: IBA biological aspect of ancestor; IDA direct assay; IEA electronic annotation; ISO sequence orthology; ISS sequence or structural similarity

Genes annotated directly (7):
- Slc38a1 (solute carrier family 38, member 1): enables, ISS; ISO; IEA
- Slc38a2 (solute carrier family 38, member 2): enables, ISS; ISO
- Slc38a4 (solute carrier family 38, member 4): enables, ISS; ISO
- Slc6a17 (solute carrier family 6 (neurotransmitter transporter), member 17): enables, ISS
- Slc6a19 (solute carrier family 6 (neurotransmitter transporter), member 19): enables, ISS; ISO
- Slc6a5 (solute carrier family 6 (neurotransmitter transporter, glycine), member 5): enables, ISS; IBA; ISO
- Slc6a9 (solute carrier family 6 (neurotransmitter transporter, glycine), member 9): enables, IDA PMID:1618338; ISO; IEA

GO term: glycine:sodium symporter activity
Enables the transfer of a solute or solutes from one side of a membrane to the other according to the reaction: glycine(out) + Na+(out) = glycine(in) + Na+(in).
Identifier: GO:0015375
Parent terms: is a neutral L-amino acid:sodium symporter activity; is a organic acid:sodium symporter activity; is a glycine transmembrane transporter activity
